Organism: Mus musculus
Source: Gene Ontology annotations
Aspect: biological process
Evidence codes: IMP mutant phenotype

Genes annotated directly (1):
- Epg5 (ectopic P-granules 5 autophagy tethering factor): acts upstream of or within, IMP PMID:26764600

Further genes annotated to more specific terms (264):
Slc1a1 Ush1g Pbld1 Ank Stk11 Cd7 Mks1 Arap1 Esrrb Rab3d Prickle1 Prlh Cdh3 Prom1 Brinp1 Trim32 Trp53inp2 Vegfa Kmt2a Ctsk Col14a1 Ihh Tulp1 Col2a1 Errfi1
Il20rb Cbl Cytl1 Bbs1 Rb1 Ildr2 Htr4 Abcc1 Gata2 Rbp4 Flt3l Vstm4 F2r Add1 Sox9 Rac2 Cd34 Acp5 Ccn2 Gusb Ifnb1 Ahr Adrb2 Tub Abca4
Ercc6 Ankrd11 Atp1b2 Yap1 Ptpn11 Usp45 Idua Adora2a Nanos1 Bbs10 Crb2 Cib2 Prkaca Epsti1 Frem1 Dlg1 Cxadr Bdkrb2 Sash3 Abcc8 Fras1 Cep290 Mkks Prdm14 Abcg2
Cntnap5b Perp Gcnt2 Il10ra Bbs2 Clrn1 Dram2 Sod1 Scx Rho Tmem216 Abcb1b Mbp Arnt Hoxa13 Rab28 Bap1 Lsr Pdgfrb Enpp1 Ush2a Nphp4 P2rx7 Tuba1a Pth
Ptk2b Acaca Cntnap5c Inava Traf6 Aldh1a1 Saxo6 Nphp3 Lrrk1 Muc2 Cngb1 Iqcb1 Stk39 Spata7 Ank3 Bbln Rpa1 Clcn3 Ptgs2 Itgb1 Slc28a2b Adora1 Ocln Il7 Scrib
Elp6 Tnfsf11 Vps54 Coro1a Gnat2 Fosl2 Mir140 Ldb1 Nox4 Ift80 Tjp1 Tex15 Nfix Wnk3 Zeb2 Il17a Pde6a Bbs12 Tff2 Sh3gl2 Cdhr1 Csf1 Ccdc154 Ccr2 Cln8
Rp1 Prdx5 Klhl10 Mak Foxc1 Mip Tlr9 Bsg Ldb2 Aipl1 Kcnj1 Muc5ac Cldn5 Pth1r Tff3 Rac3 Tff1 Pbld2 Slc39a8 Nxnl1 Minar2 Tpp1 Tcirg1 Trgc1 Frem3
Rpe65 Ccdc66 Prrc1 Ctss Cd2ap Nfkbiz Bbs4 Gnas Rac1 Rab7 Pantr2 Ext1 Poc1b Crocc Srf Ctnnb1 Col3a1 Rp1l1 Muc4 Ptgs1 Whrn Muc13 Apbb2 Creb1 Slc2a1
Cracd Hnf1a Lipa Notch1 Pkp3 Crb1 Nos3 Pcdh15 Ildr1 Zfp830 Col9a1 Gigyf2 Vps13b Cdh23 Ush1c Slc12a2 Gata1 Nxnl2 Tlr4 Mfsd2a Alpl Tjp2 Wdr36 Src Mtf1
Ndp Hspb1 Bax Fsip1 Kras Ncdn Akt3 Frem2 Ada Nod2 Fh1 Atf1 Ascl3 Vsig1 Flt3 Nfib Slc28a2 Tns3 Comp Abcc6 Lca5 Map1a Angpt1 Xiap Bcl2
Fam3d Wwtr1 Tspan12 Tjp3 Strap Naglu Piwil4 Col11a2 Smo Slc28a3 Vhl Gpr55 Adgrv1 Snx10

GO term: anatomical structure homeostasis
A homeostatic process involved in the maintenance of an internal steady state within a defined anatomical structure of an organism, including control of cellular proliferation and death and control of metabolic function. An anatomical structure is any biological entity that occupies space and is distinguished from its surroundings. Anatomical structures can be macroscopic such as a carpel, or microscopic such as an acrosome.
Identifier: GO:0060249
Synonyms: anatomical structure maintenance
Parent terms: is a multicellular organismal-level homeostasis
Child terms with annotated genes: tissue homeostasis (265)
